Transcription factor: SALL4 (spalt like transcription factor 4)
Species: Homo sapiens
Database: ChEA3 tissue library, prostate
Content: genes co-expressed with the factor in samples of this tissue

Co-expressed genes (300):
ABCC3, RP11-100G15.7, FER1L4, STRA6, KRT86, LLNLR-271C9.1, HOXB5, TLE2, CAPS, MSMP, GPR173, RP11-272G22.2, BMP1, CGB8, MICALL2, OPN3, MUC5B, ALOX5AP, APOBEC3G, DRAXINP1, ANOS1, CUEDC1, SPTSSB, UNC13D, BHLHE41,
INAVA, PAEP, STOML3, PSORS1C2, SRSF5, HOXB3, ATG14, PLAU, OSBPL7, MANSC4, PXDN, SH2D3A, TGM2, TGFB2, TMEM86B, SNX21, TRIB2, RGP1, STX1A, HOXB6, MAP4K5, CNTNAP3B, NYNRIN, RBM25, NFATC4,
SIPA1L1, STAT2, HDAC7, SLC6A6, PDGFB, LOXL1, NHS, GALNT6, CCDC9B, KRT75, APP, RBMS2, CTSA, TYK2, FRMD5, USP44, FIBCD1, GBA2, MARK2P11, WFDC10B, CAMK1D, ANTXR1, FAM9A, PSEN1, MTMR11,
LPIN3, MGAT5B, C1QTNF6, ZSWIM8, CAPN2, KRT85, SMOC1, PRSS23, NUAK1, TMUB2, SEMA4C, KCNK5, ITGB2, LMO3, LAMB2, MTND4P12, RGL3, ALDH3B1, C10orf55, MAMLD1, KRT79, NUMB, MST1R, DKK1, ZNF248,
ARL14EPL, TMSB4X, CTB-60B18.15, TTC31, PITPNM2, ENGASE, SAV1, PLEKHH2, SEMA3F, RP13-128O4.3, TCIRG1, ICAM1, MICAL3, GSDMD, PODXL, CERCAM, CDK5RAP3, ASXL1, CMTM3, PTGES, ROS1, MSANTD2, GLS, FMNL1, ZNF251,
HOXB9, PCDHA2, ZFYVE1, ADGRE5, TRAF5, ANO1, SHFL, CNTNAP1, NPEPL1, ITGB3, CEP250, NBEAL2, POFUT2, GUCY1B2, ZNF496, CTD-2021A8.2, PAPLN, ZNF558, PAM, CGB5, ATP8B3, DGKD, NAGK, MYEOV, SLC46A3,
AFAP1, ZNF266, SMG9, AC060834.2, KISS1, OR2K2, SAMD4A, DCAF5, RAB31, KRT80, RND2, B3GNT9, RP11-435I10.3, GPATCH8, GGA3, WWTR1, FCHSD1, ASAP1, TNS3, MIR1915HG, MYH16, LY6G5B, PROS1, SFXN3, RHBDF2,
PTTG1IP, COL6A2, SUSD1, STX16, PGS1, TPCN1, GDPD5, PDXK, LAMA5, PRR5L, IL27RA, ARHGEF1, ITGA3, UBE2G2, PI4KAP2, SSH1, HEATR5A, COL4A2, RCE1, OBSL1, ELFN2, PDE4A, OSMR, SYT12, RECQL5,
L3HYPDH, HHIPL2, COL6A1, ARHGAP27, SLC51A, SLC26A6, CTD-2319I12.3, DENND3, TRAM2, BRD9, EDIL3, ATG4B, AKAP12, NDUFA5P12, TAF1C, MEGF8, GATM, NAA40, TJAP1, SLCO1B3, SFTA3, TRIP10, APOBEC3D, RNF207, TSPAN5,
NFE2L3, ABCC10, HLA-DRB8, NOL4L, SPRY4, LGALS3BP, LOXL2, PAPSS2, PABPC1L, CPZ, SGCE, RNF216, KCNQ3, AGRN, CTHRC1, UQCC1, NEMF, ADAMTS14, RP11-302B13.1, SMURF2, SDR42E1P4, CUX1, RP11-203F10.1, EGFL8, KLHDC2,
AHSA2P, ATP9A, DCAF4, DTX3, KIRREL1, TNC, RP11-240B13.2, OSCAR, CH507-9B2.9, PBX2, ZMYM3, SNPH, VN1R5, ZNF7, IL15, PHLDB2, S100A13, KANK2, PPP2R3B, CUL7, NKX2-1, ARHGAP5, SHISAL1, NFE2, RPL36AP15,
PNMA2, RP3-407E4.4, KIFC3, SIK3, AIFM2, CCN5, POGLUT3, MPPE1, KYNUP1, SLC28A1, ANKS6, OR2H2, SCN1B, GRAMD1B, BCAR3, TRIM9, ESYT2, EPHB6, CRIP1, SLC17A8, PIP5KL1, ARFGAP1, KCNN4, MYL4, GLI2
